Organism: Homo sapiens
Source: miEAA, miRTarBase mature

microRNAs (28):
hsa-miR-103a-3p, hsa-miR-124-3p, hsa-miR-1277-5p, hsa-miR-16-5p, hsa-miR-190a-3p, hsa-miR-193b-5p, hsa-miR-29a-5p, hsa-miR-3148, hsa-miR-3170, hsa-miR-3192-3p, hsa-miR-3920, hsa-miR-4260, hsa-miR-450a-2-3p, hsa-miR-4762-3p, hsa-miR-5002-5p, hsa-miR-500a-3p, hsa-miR-5011-5p, hsa-miR-507, hsa-miR-557, hsa-miR-5572, hsa-miR-6124, hsa-miR-6737-5p, hsa-miR-6757-3p, hsa-miR-6804-3p, hsa-miR-6812-5p,
hsa-miR-6819-5p, hsa-miR-6855-5p, hsa-miR-875-3p

microRNA set: PAQR3
